# TBX1 (T-box transcription factor 1)

Organism: Homo sapiens
Source: GTRD 20.06
Method: at least one ChIP-seq meta-cluster of the factor in the promoter, -1000 to +100 bp from the transcription start site

Bound genes (285):
ENSG00000280139, GALE, ARAP1, CMAS, AC069209.1, RYR2, CREM, SMAD3, LOC105371773, CFAP418, H2AX, ENSG00000249673, ACOT7, PKIG, IL1RAP, YJU2B, AC091493.1, MRGPRX4, ENSG00000230731, AKNA, RNVU1-31, TRIB3, WWTR1, ENSG00000223485, LOC105375924,
FAS, TRAJ7, ENSG00000234680, TSSC4, CCNT1, COL7A1, CTHRC1, SNHG1, AP004609.1, ENSG00000250362, ZNFX1, ENSG00000124224, LINC02709, RARA, FPR2, EIF4A1, TBX1, MED20, MFAP2, RBM22, PI3, AIG1, RNU6-563P, SLC27A4, DDX23,
ADRM1, IKBKB-DT, TGFBI, ENSG00000276521, AL360091.3, TLE3, RNVU1-34, ENSG00000223745, RTEL1-TNFRSF6B, PIGT, PFDN5, AL161640.1, PPFIA1P1, AL359636.1, MCCC2, AC074286.1, C3, ENSG00000255790, AC087521.3, ZMIZ1, VMP1, SLCO2B1, ENSG00000234494, KIR2DL4, NOL9,
DUSP6, LINC00484, CFDP1, TRAF2, GNA15-DT, RAPGEF6, SF3A3, WDR62, ABCB9, SDK2, MIDEAS, ENSG00000279259, NOL4L, SNORD22, ENSG00000267582, ENSG00000249433, TAOK3, FHOD3, SALL4, LCN2, CDK12, LINC03033, SH2D5, AXL, CDK17,
SPIDR, ZDHHC18, RNU7-136P, ILF3-DT, NSG2, AC004771.4, CTDSPL2, ENSG00000255823, ACAD9, ENSG00000248587, ENDOV, RTEL1, AC091979.2, ENSG00000264772, WBP2, MTCO3P12, DIAPH1-AS1, AC124276.1, ENSG00000254979, ENSG00000277981, ITK, TP53I3, SNHG3, RPS25, RABAC1,
BCAS3, LOC102723834, ZFAS1, XDH, ZNF217, ENSG00000230021, SNORA21, NSMAF, AL121988.1, ENSG00000245750, CHMP4B, SLC22A4, PPP6R1, LINC01098, ELOA-AS1, RNU6-1231P, PHF19, MATN1-AS1, ZBP1, SPOP, ENSG00000223427, SMG8, ENSG00000261717, RPL23, AC099541.1,
HFM1, OSER1, ZNF22-AS1, IMPDH1P10, RNF26, OSER1-DT, ENSG00000126861, ILF3, SQSTM1, FRMD5, SLC11A2, RAD52, ENSG00000267174, SPATS2, Y_RNA, COPS4, ATP6V0A1, LOC101928893, ZNF341-AS1, TCEA2, MAP4K3-DT, ALKBH3-AS1, ENSG00000259380, ZC3H18, AC084809.1,
ABCG1, PCBP2, ZBTB17, CFLAR-AS1, SLC25A22, PSMD1, CT69, ENSG00000236527, AHCYL1, ENSG00000274760, KRT7, EHD1, RNA5SP146, LOC124900414, TLDC2, PNPO, SAP30BP, RPS3A, PARP2, SLC12A8, PDLIM4, SRP68, SNORD96A, RAB27A, AF124730.1,
UROD, ENSG00000196295, PAX3, RFX2, MT-TP, RN7SL418P, SLC39A14, RN7SL672P, INTS4, ENSG00000255606, ENSG00000277830, SHKBP1, RNF41, AC074032.1, SEC22B, MGAT5B, ARMC1, SNORD12C, LINC02454, RPL5, RCC1, MSANTD3, ZNRF3-AS1, AP3S2, SRP14-DT,
WSB2, SPAG7, STARD10, ENSG00000280134, KRTAP2-4, P4HA2, STMN3, ENSG00000227036, HECTD3, LOC124900316, PRPF6, ACSS2, TMEM170A, C9orf72, AMBRA1, KLKP1, ADD3, SLC25A45, UQCC1, ENSG00000254552, ENSG00000240216, AC092944.1, RCOR1, LINC02098, SPOCD1,
ECE1, ZMIZ1-AS1, MIR579, ENSG00000227014, KRT80, POLA2, ALS2, SCN4B, MTHFD1L, AC084346.1, RPPH1, CHST11, RACK1, AC068234.3, EIF4A3, ENSG00000225760, SNORD30, BCL2L15, IGFBP6, TRIB1, COL16A1, SLC2A9-AS1, SNHG11, SUN1, FPR1,
COX14, CUEDC1, EIF3F, TRAPPC4, AC011337.1, DIAPH1, MRPL38, PPCDC, SNRPD1, OGT
